regulation of G protein-coupled receptor signaling pathway (GO:0008277)
Danio rerio, FishEnrichr library GO Biological Process GeneRIF

Set type: genes linked to the term through PubMed papers that mention both

Genes (11):
192346, cxcl8b.1, cxcr2, fgf23, gper1, gpr4, kcnk10a, mt, notch1a, npr2, ptger3
